Organism: Macaca mulatta
Source: Gene Ontology annotations
Aspect: molecular function
Evidence codes: IBA biological aspect of ancestor; IEA electronic annotation

Genes annotated directly (2):
- GDI1: enables, IEA; IBA
- GDI2: enables, IEA; IBA

GO term: Rab GDP-dissociation inhibitor activity
Prevents the dissociation of GDP from the small GTPase Rab, thereby preventing GTP from binding.
Identifier: GO:0005093
Parent terms: is a GDP-dissociation inhibitor activity
